striated muscle thin filament
Canis lupus familiaris, Gene Ontology annotations

Filaments formed of actin and associated proteins; attached to Z discs at either end of sarcomeres in myofibrils.

Identifier: GO:0005865
Parent terms: is a myofilament; part of actin cytoskeleton; part of sarcomere
Child terms with annotated genes: troponin complex (7)
Aspect: cellular component
Evidence codes: IBA biological aspect of ancestor; IEA electronic annotation

Genes annotated directly (3):
- TMOD3 (tropomodulin 3): located in, IEA
- ACTA1 (actin alpha 1, skeletal muscle): is active in, IBA
- TNNT2 (troponin T2, cardiac type): located in, IEA

Genes annotated directly: is active in, IBA | located in, IEA (5):
- TMOD4 (tropomodulin 4)
- LMOD3 (leiomodin 3)
- LMOD2 (leiomodin 2)
- LMOD1 (leiomodin 1)
- TMOD1 (tropomodulin 1)

Further genes annotated to more specific terms (6):
TNNT1, TNNI2, TNNI1, TNNC1, TNNT3, TNNI3
